Pteronotus rubiginosus: curated Gene Ontology annotations
Source: UniProt-GOA
Evidence codes: ISS sequence or structural similarity

mitochondrial inner membrane (cellular component, GO:0005743)
- MT-CYB (Cytochrome b): located in, ISS
